transcription factor TFIID complex
Arabidopsis thaliana, Gene Ontology annotations

A complex composed of TATA binding protein (TBP) and TBP associated factors (TAFs); the total mass is typically about 800 kDa. Most of the TAFs are conserved across species. In TATA-containing promoters for RNA polymerase II (Pol II), TFIID is believed to recognize at least two distinct elements, the TATA element and a downstream promoter element. TFIID is also involved in recognition of TATA-less Pol II promoters. Binding of TFIID to DNA is necessary but not sufficient for transcription initiation from most RNA polymerase II promoters.

Identifier: GO:0005669
Parent terms: is a RNA polymerase II transcription regulator complex; part of RNA polymerase II, holoenzyme
Aspect: cellular component
Evidence codes: IBA biological aspect of ancestor; IEA electronic annotation

Genes annotated directly: part of, IEA; IBA (16):
- HAF2 (histone acetyltransferase of the TAFII250 family 2)
- EER4 (Transcription initiation factor TFIID subunit A)
- TAF11 (TBP-associated factor 11)
- AT1G31240 (Bromodomain transcription factor)
- TAF4 (TBP-associated factor 4)
- TAF8 (TBP-associated factor 8)
- TAF4B (TBP-associated factor 4B)
- TAF7 (TBP-associated factor 7)
- TAFII59 (TATA BOX ASSOCIATED FACTOR II 59)
- AT5G15570 (Bromodomain transcription factor)
- TAF11b (TBP-associated factor 11B)
- HAF01 (HAC13 protein (HAC13))
- TAF2 (TBP-associated factor 2)
- TAF6B (TBP-ASSOCIATED FACTOR 6B)
- AT3G02160 (Bromodomain transcription factor)
- TAF12 (TBP-associated factor 12)

Genes annotated directly: part of, IBA (5):
- AT5G59230 (transcription factor-like protein)
- TAF5 (TBP-associated factor 5)
- TAFII21 (TATA binding protein associated factor 21kDa subunit)
- TAFII15 (TBP-associated factor II 15)
- AT1G07480 (Transcription factor IIA, alpha/beta subunit)
